Disease: Neu-Laxova syndrome 1
Species: Danio rerio
Database: Alliance of Genome Resources disease annotations
Description: A serine deficiency that is characterized by multiple fatal malformations including ichthyosis, microcephaly, central nervous system abnormalities, limb deformities, intrauterine growth restriction, proptosis, anasarca, and micrognathia, and has material basis in autosomal recessive inheritance of mutation in the PHGDH gene on chromosome 1p12, causing issues producing the amino acid serine.
Identifier: DOID:0080076
Parent terms: is a serine deficiency; is a microcephaly; is a ichthyosis; is a Fetal Growth Retardation; is a Congenital Limb Deformities; is a Multiple Abnormalities
Evidence codes: IEA electronic annotation

Associated genes (1):
- phgdh (phosphoglycerate dehydrogenase): implicated via orthology, IEA based on PHGDH (Hsa)
